Organism: Xenopus tropicalis
Source: Alliance of Genome Resources disease annotations
Evidence codes: IEA electronic annotation

Associated genes (4):
- LOC116407943 (uncharacterized LOC116407943): implicated via orthology, IEA based on IFNA1 (Hsa), IFNA17 (Hsa)
- LOC116407924 (interferon alpha-3-like): implicated via orthology, IEA based on IFNA1 (Hsa)
- LOC116407923 (interferon alpha-4-like): implicated via orthology, IEA based on IFNA17 (Hsa)
- LOC116408033 (interferon omega-1-like): implicated via orthology, IEA based on IFNA1 (Hsa), IFNA17 (Hsa)

Disease: Crimean-Congo hemorrhagic fever
A viral infectious disease that is a hemorrhagic fever, has material basis in Crimean-Congo haemorrhagic fever virus (Orthonairovirus haemorrhagiae), which is transmitted by Hyalomma ticks. The infection has symptom headache, has symptom high fever, has symptom back pain, has symptom joint pain, has symptom stomach pain, has symptom vomiting, has symptom red eyes, has symptom flushed face, has symptom red throat, has symptom petechiae (red spots) on the palate, has symptom jaundice, has symptom nosebleeds, and has symptom blood in the feces and urine.
Identifier: DOID:12287
Synonyms: CHF Congo virus; Congo virus infection; Congo Virus Infections; Crimean hemorrhagic fever
Parent terms: is a Tick-Borne Diseases; is a Bunyaviridae Infections; is a Viral Hemorrhagic Fevers
